GO term: transcriptional start site selection at RNA polymerase II promoter
Species: Canis lupus familiaris
Database: Gene Ontology annotations
Description: Any process involved in the selection of the specific location within the template strand of an RNA polymerase II promoter for hybridization of the cognate ribonucleotides and formation of first phosphodiester bond within the nascent transcript.
Identifier: GO:0001174
Parent terms: is a DNA-templated transcriptional start site selection; part of transcription initiation at RNA polymerase II promoter
Aspect: biological process
Evidence codes: IBA biological aspect of ancestor; IEA electronic annotation

Genes annotated directly (1):
- GTF2B (general transcription factor IIB): involved in, IBA; IEA
